Organism: Homo sapiens
Source: Gene Ontology annotations
Aspect: biological process
Evidence codes: IEA electronic annotation; ISS sequence or structural similarity

Genes annotated directly (1):
- FOXC1 (forkhead box C1): involved in, ISS; IEA

Further genes annotated to more specific terms (19):
- PODXL (podocalyxin like)
- PECAM1 (platelet and endothelial cell adhesion molecule 1)
- WT1 (WT1 transcription factor)
- EDN1 (endothelin 1)
- MYO1E (myosin IE)
- KLF15 (KLF transcription factor 15)
- JAG1 (jagged canonical Notch ligand 1)
- BASP1 (brain abundant membrane attached signal protein 1)
- NPHS1 (NPHS1 adhesion molecule, nephrin)
- EDNRA (endothelin receptor type A)
- PROM1 (prominin 1)
- CD24 (CD24 molecule)
- FOXJ1 (forkhead box J1)
- NOTCH2 (notch receptor 2)
- MAGI2 (membrane associated guanylate kinase, WW and PDZ domain containing 2)
- CD34 (CD34 molecule)
- IQGAP1 (IQ motif containing GTPase activating protein 1)
- NPHS2 (NPHS2 stomatin family member, podocin)
- PTPRO (protein tyrosine phosphatase receptor type O)

GO term: glomerular epithelium development
The process whose specific outcome is the progression of the glomerular epithelium over time, from its formation to the mature structure. The glomerular epithelium is an epithelial tissue that covers the outer surfaces of the glomerulus. The glomerular epithelium consists of both parietal and visceral epithelium. Metanephric glomerular parietal epithelial cells are specialized epithelial cells that form tight junctions as a barrier to protein transport. A metanephric glomerular visceral epithelial cell is a specialized epithelial cell that contains 'feet' that interdigitate with the 'feet' of other glomerular epithelial cells in the metanephros.
Identifier: GO:0072010
Parent terms: is a nephron epithelium development; part of glomerulus development
Child terms with annotated genes: glomerular endothelium development (4); metanephric glomerular epithelium development (1); glomerular epithelial cell differentiation (17)
